# H3K9ac_Penis Foreskin Keratinocyte Primary Cells

Organism: Homo sapiens
Source: Harmonizome dataset Roadmap Epigenomics Histone Modification Site Profiles
Set type: histone modification site profile
Association: gene-histone modification site profile associations by modification of histone near gene in cell or tissue
Measurement: histone DNA-binding by ChIP-seq

Genes (2161):
AADAT AAMDC AAR2 AARD AASDHPPT ABCA11P ABCA13 ABCA17P ABCA3 ABCA5 ABCB4 ABCB7 ABCC1 ABCC10 ABCC5 ABCC6 ABCC6P1 ABCD3 ABCE1 ABHD10 ABHD12 ABHD12B ABHD13 ABHD17B ABHD17C
ABHD18 ABHD2 ABHD5 ABHD6 ABI3BP ABO ABRAXAS1 ABRAXAS2 ABT1 ABTB2 ACAA2 ACACA ACAD11 ACAD8 ACAD9 ACADM ACADSB ACAT2 ACCS ACER2 ACO1 ACO2 ACOT1 ACOT12 ACOT13
ACOX3 ACOXL ACP6 ACSF2 ACSF3 ACSL1 ACSL4 ACSS3 ACTA2 ACTC1 ACTL6A ACTMAP ACTN2 ACTR3B ACVR1 ACVR1C ACVR2A ADA ADAM12 ADAM23 ADAM32 ADAM9 ADAMTS12 ADAMTS15 ADAMTS16
ADAMTS19 ADAMTS20 ADAMTS3 ADAMTS5 ADAMTS6 ADAMTSL3 ADAT1 ADCK2 ADCY5 ADCY6 ADGB ADGRA3 ADGRE5 ADGRL4 ADGRV1 ADIPOR2 ADNP ADNP2 ADPRH ADRA1D ADRA2A ADSL AFAP1L1 AFG1L AFTPH
AGA AGBL3 AGBL4 AGL AGO1 AGO3 AGO4 AGPAT4 AGPAT5 AGPS AGTR1 AHCTF1 AHI1 AHI1-DT AHSA1 AIG1 AIMP1 AIP AIRIM AJM1 AK8 AK9 AKAP1 AKAP11 AKAP13
AKAP7 AKAP9 AKR1E2 ALDH18A1 ALDH1A2 ALDH1A3 ALDH1B1 ALDH2 ALDH3B1 ALDH5A1 ALDH6A1 ALDH9A1 ALG10B ALG13 ALG14 ALG1L1P ALG2 ALKBH3 ALKBH6 ALOX5 ALPG ALS2 AMD1 AMDHD1 AMER1
AMFR AMHR2 AMIGO2 AMMECR1L AMOT AMOTL1 AMZ2 ANAPC16 ANAPC4 ANG ANGPTL7 ANK2 ANKDD1A ANKEF1 ANKH ANKHD1 ANKHD1-EIF4EBP3 ANKIB1 ANKK1 ANKRD10 ANKRD12 ANKRD17 ANKRD18B ANKRD18DP ANKRD20A4P
ANKRD20A5P ANKRD26 ANKRD27 ANKRD28 ANKRD31 ANKRD34B ANKRD36 ANKRD36B ANKRD37 ANKRD44 ANKRD45 ANKRD46 ANKRD49 ANKRD50 ANKRD6 ANKS1B ANKS6 ANLN ANO3 ANO5 ANO6 ANTXR1 ANXA2P2 ANXA2R ANXA4
ANXA6 AOPEP AP1AR AP1B1P1 AP1S2 AP3B1 AP3M2 AP5M1 APBB1 APBB3 APC APEX2 APH1A APLF APLP2 APOBEC3B APOC1P1 APOO APOOL APP APPBP2 APPL1 APPL2 AQP10 AQR
ARAP2 ARB2A AREG ARF4 ARFGEF1 ARFGEF3 ARFIP2 ARG2 ARHGAP10 ARHGAP18 ARHGAP24 ARHGAP26 ARHGAP42 ARHGAP44 ARHGAP5 ARHGAP6 ARHGEF10 ARHGEF12 ARHGEF28 ARHGEF3 ARHGEF37 ARHGEF4 ARHGEF7 ARID4A ARID5B
ARL14EP ARL2BP ARL3 ARL4A ARL5A ARL6 ARMH4 ARNT ARNT2 ARPC5 ARRDC4 ARSI ARSJ ART3 ASAH2B ASAP1 ASAP2 ASB7 ASB8 ASCC3 ASIC1 ASMT ASNS ASPH ASPM
ASRGL1 ASTE1 ASXL1 ASXL3 ATAD1 ATF2 ATF7 ATF7IP ATF7IP2 ATG12 ATG14 ATG2B ATG4A ATG4C ATG5 ATG7 ATG9A ATIC ATL2 ATM ATMIN ATOH1 ATOSB ATP10A ATP10D
ATP11A ATP11B ATP1A1 ATP1A1-AS1 ATP1B1 ATP5F1E ATP5MC2 ATP5PB ATP5PD ATP5PO ATP6V0A1 ATP6V0E1 ATP6V0E2 ATP6V1B2 ATP6V1C1 ATP6V1C2 ATP6V1D ATP6V1E1 ATP6V1G1 ATP6V1H ATP7A ATP8A1 ATP8A2 ATP8B1 ATP8B5P
ATP9B ATPAF1 ATPAF2 ATPSCKMT ATR ATRAID ATRN ATRNL1 ATXN1 ATXN10 ATXN1L ATXN2L ATXN7 ATXN7L1 ATXN7L2 ATXN7L3B AURKA AUTS2 AVEN AVPR1B AVPR2 AXDND1 B3GNT2 B3GNT4 B4GALNT3
B4GALT5 B4GALT6 BAALC BABAM2 BACE1 BAG1 BAG2 BAG3 BANK1 BASP1 BATF3 BBIP1 BBOF1 BBS10 BBS12 BBS2 BBS4 BBS5 BBS7 BCAP29 BCAS2 BCCIP BCKDHB BCL11B BCL2L11
BCL3 BCL7B BCORP1 BDNF-AS BDP1 BEND3 BEND5 BEND6 BET1 BHLHA9 BHMT BHMT2 BICC1 BICDL1 BIN3 BIRC2 BIRC3 BLM BLMH BLOC1S5 BLOC1S5-TXNDC5 BLOC1S6 BLTP2 BLZF1 BMAL2
BMP2K BMP3 BMPER BMPR1B BMS1 BNIP1 BNIP2 BNIP3L BRAF BRCC3 BRIP1 BRMS1L BRPF1 BRPF3 BRWD1 BRWD3 BSDC1 BSN BSN-DT BST1 BTAF1 BTBD10 BTBD3 BTBD9 BTD
BTF3 BTF3L4 BTG1 BTN1A1 BTN3A1 BTN3A2 BTN3A3 BTRC BUB1 BUB1B BUD31 C10orf88 C11orf91 C12orf42 C12orf43 C12orf60 C12orf75 C14orf119 C14orf132 C14orf39 C15orf40 C16orf46 C17orf100 C19orf47 C1GALT1
C1GALT1C1 C1orf115 C1orf122 C1orf21 C1orf216 C1orf220 C1orf53 C1QA C1QTNF2 C21orf58 C21orf91 C2CD3 C2CD5 C3orf38 C3orf70 C3orf80 C4orf33 C4orf36 C5orf15 C5orf34 C5orf52 C5orf63 C6orf118 C6orf141 C7orf25
C8orf33 C8orf48 C9orf40 C9orf43 C9orf85 CA11 CA12 CA13 CA2 CA3 CA5B CA8 CABCOCO1 CABYR CACHD1 CACNA1C CACNA1D CACNA2D1 CACNB2 CACNB3 CACNB4 CACNG4 CACUL1 CADM1 CADPS2
CALB2 CALCB CALM2 CALML5 CALU CAMK2D CAMK4 CAMSAP1 CAMSAP2 CAMSAP3 CAND1 CAND2 CAP1 CAPN7 CAPRIN2 CAPS2 CAPZA1 CARD19 CARF CARM1 CASC2 CASD1 CASK CASP10 CASP4
CASP8AP2 CAST CAT CATSPERT CBFB CBL CBLB CBLL1 CBR4 CC2D2B CCDC122 CCDC126 CCDC13 CCDC136 CCDC138 CCDC14 CCDC144BP CCDC144CP CCDC15 CCDC157 CCDC160 CCDC169 CCDC169-SOHLH2 CCDC17 CCDC171
CCDC174 CCDC175 CCDC18 CCDC180 CCDC181 CCDC191 CCDC3 CCDC32 CCDC34 CCDC39 CCDC43 CCDC47 CCDC59 CCDC62 CCDC66 CCDC68 CCDC69 CCDC7 CCDC77 CCDC81 CCDC82 CCDC83 CCDC85B CCDC87 CCDC88C
CCDC90B CCDC92 CCDC93 CCKBR CCNA1 CCNA2 CCNB2 CCNC CCNDBP1 CCNE1 CCNE2 CCNG2 CCNH CCNJL CCNL1 CCNP CCNT2 CCS CCSAP CCT2 CCT3 CCT4 CCT5 CCT6B CCZ1
CCZ1B CD109 CD200 CD24 CD276 CD302 CD40 CD47 CD55 CD59 CD70 CD8A CD93 CD99L2 CDADC1 CDC123 CDC20B CDC25A CDC27 CDC42BPA CDC42SE2 CDC5L CDC7 CDCA3 CDCP1
CDH10 CDH11 CDH12 CDH18 CDIN1 CDK1 CDK5R1 CDK8 CDKL2 CDKL5 CDKN2B CDKN2B-AS1 CDNF CDO1 CDON CDR2 CDRT15P3 CDV3 CDX1 CDYL2 CEACAM3 CEACAM6 CECR7 CENATAC CENPA
CENPC CENPL CENPO CENPP CENPQ CENPW CEP112 CEP126 CEP152 CEP162 CEP170 CEP192 CEP20 CEP290 CEP295 CEP350 CEP41 CEP43 CEP44 CEP55 CEP57 CEP57L1 CEP63 CEP68 CEP89
CEPT1 CERKL CERT1 CES1P1 CETN3 CETN4P CFAP144 CFAP161 CFAP20 CFAP221 CFAP263 CFAP276 CFAP300 CFAP43 CFAP45 CFAP46 CFAP47 CFAP52 CFAP53 CFAP58 CFAP61 CFAP65 CFAP69 CFAP73 CFAP95
CFAP97 CFL1P1 CFTR CGGBP1 CGNL1 CGRRF1 CH25H CHAC2 CHCHD3 CHCHD6 CHD5 CHD6 CHFR CHGB CHIC1 CHKA CHLSN CHM CHMP2B CHMP3 CHMP4C CHMP5 CHN1 CHN2 CHPT1
CHRAC1 CHRDL1 CHRDL2 CHRM1 CHRNA2 CHRNA5 CHRNA7 CHRNA9 CHST10 CHST15 CHST8 CHST9 CHSY1 CHSY3 CHTF8 CHUK CHURC1 CHURC1-FNTB CIAO2B CIART CIDEA CIMIP6 CINP CIP2A CIPC
CIRSR CISD2 CITED1 CITED2 CKAP2L CKMT2 CKS2 CLASP1 CLCN3 CLCN4 CLCN5 CLDN12 CLDN23 CLGN CLHC1 CLINT1 CLIP4 CLMN CLMP CLOCK CLSPN CLTA CLTC CLTCL1 CLUL1
CLVS2 CLXN CLYBL CMAS CMC1 CMC4 CMPK2 CMTM2 CMTM8 CMTR1 CMTR2 CMYA5 CNIH4 CNKSR2 CNKSR3 CNMD CNNM2 CNOT11 CNOT4 CNOT6L CNST CNTD1 CNTN4 CNTN5 CNTNAP3B
COA3 COA4 COA5 COA6 COBL COBLL1 COCH COG1 COG3 COG5 COL11A1 COL15A1 COL1A2 COL21A1 COL25A1 COL27A1 COL4A3 COL4A4 COL8A1 COLEC12 COMMD1 COMMD10 COMMD2 COMMD3 COMMD3-BMI1
COMMD6 COMMD8 COMMD9 COPB1 COPB2 COPG2 COPS4 COPZ1 COQ10B COQ8A COX10 COX16 COX17 COX18 COX5B CPA6 CPAP CPD CPE CPEB3 CPEB4 CPED1 CPNE1 CPNE3 CPNE8
CPOX CPPED1 CPQ CPSF2 CPVL CR1 CR1L CR2 CRACDL CRACR2A CRBN CREB3 CREBL2 CREG2 CRELD2 CRIP3 CRISP2 CRISPLD1 CRLS1 CROT CRPPA CRTAC1 CRTAP CRTC3 CRY1
CRYGD CSDC2 CSGALNACT2 CSNK1A1 CSNK1G1 CSRNP2 CSRP2 CST9 CSTF1 CSTPP1 CT62 CTDSPL CTDSPL2 CTHRC1 CTNNAL1 CTNNB1 CTNNBL1 CTNND2 CTR9 CTSH CTSL CTSO CTSV CTTN CTTNBP2
CUL1 CUL5 CUX1 CWC15 CWC22 CWF19L1 CWF19L2 CWH43 CX3CL1 CXCL1 CXCL3 CXCL5 CXCL6 CXorf58 CXXC4 CYB5B CYB5R1 CYCS CYFIP2 CYLD CYP1B1 CYP24A1 CYP2J2 CYP2U1 CYP39A1
CYP4F12 CYP4F22 CYP4V2 CYP4X1 CYP7B1 CYRIA CYRIB CYTH3 CYTL1 CYYR1 CZIB DAAM1 DAAM2 DAB2 DAB2IP DACH2 DACT1 DAGLA DAPK1 DAPL1 DAPP1 DARS1 DARS2 DAZAP2 DBR1
DBT DCAF10 DCAF16 DCAF6 DCAF7 DCAF8 DCDC1 DCK DCP1B DCTD DCTN1 DCTN4 DCUN1D1 DDIAS DDIT4L DDX10 DDX11 DDX11L2 DDX17 DDX18 DDX24 DDX28 DDX46 DDX5 DDX50
DDX55 DDX60 DECR1 DEGS1 DENND1A DENND1B DENND4A DENND6A DENND6B DENR DEPDC1 DEPDC4 DEPDC7 DERA DERL1 DESI2 DET1 DGCR5 DGKI DGLUCY DHCR7 DHDDS DHDH DHFR2 DHRS12
DHRS3 DHRS7 DHRSX DHTKD1 DHX15 DHX30 DHX33 DHX35 DHX57 DIAPH1 DIAPH2 DIAPH3 DIP2A DIPK1C DIRAS2 DIRAS3 DIRC3 DIS3 DISC1 DISP1 DKC1 DKK4 DLEU1 DLEU7 DLG1
DLG5 DLGAP4 DLL3 DLX1 DLX6 DMAP1 DMC1 DMGDH DMRTA1 DMXL2 DNA2 DNAAF9 DNAH10 DNAH11 DNAH6 DNAH7 DNAH8 DNAH9 DNAI2 DNAI7 DNAJA2 DNAJA4 DNAJB9 DNAJC1 DNAJC13
DNAJC17 DNAJC18 DNAJC24 DNAJC25 DNAJC25-GNG10 DNAJC27 DNAJC27-AS1 DNAJC3 DNAJC8 DNAL1 DNER DNM1 DNM1P46 DNM3 DOCK1 DOCK11 DOCK2 DOCK3 DOCK4 DOCK8 DOCK9 DOK5 DONSON DORIP1 DPH5
DPH6 DPM1 DPP6 DPY19L1 DPY19L2 DPY19L2P2 DPY19L2P4 DPYD DPYSL2 DPYSL5 DR1 DRAM1 DRC1 DRC11 DRC9 DSCAM DSEL DSG2 DSN1 DSTN DSTNP2 DTL DTNB DTWD1 DTWD2
DTX3 DTX3L DUOX1 DUSP1 DUSP10 DUSP11 DUSP18 DUSP6 DVL2 DYNC1I1 DYNC1LI1 DYNC1LI2 DYNC2LI1 DYNLL2 DYNLRB2 DYRK1B DYRK3 DZIP1 DZIP3 E2F1 E2F5 E2F7 EAF1 EAF2 EAPP
EBAG9 ECD ECE1 ECE2 ECI2 ECRG4 ECT2L EDAR EDC3 EDEM3 EDNRA EDRF1 EEF1DP3 EEF1E1 EEF1E1-BLOC1S5 EEIG2 EFCAB10 EFCAB13 EFCAB14 EFCAB7 EFHC1 EFHC2 EFR3A EFR3B EGFEM1P
EGFLAM EGLN3 EGOT EHD4 EHHADH EI24 EID1 EID2 EIF1 EIF1AD EIF1AX EIF1AY EIF1B EIF2AK3 EIF2AK4 EIF2B1 EIF2B2 EIF2B3 EIF2B5 EIF2D EIF2S1 EIF3E EIF3F EIF3H EIF3M
EIF4A1 EIF4A2 EIF4A3 EIF4B EIF4EBP3 EIF4G2 EIF4H EIF5A2 ELAPOR2 ELAVL4 ELL3 ELMO2 ELMOD1 ELMOD2 ELOVL1 ELOVL2 ELOVL4 ELP2 ELP4 EMC2 EMC3 EMC4 EMILIN2 EML4 EML5
EN2 ENAH ENDOV ENG ENO4 ENOPH1 ENOSF1 ENOX2 ENPP1 ENPP4 ENPP5 ENTPD3 ENTPD3-AS1 ENTPD4 ENTPD6 ENTPD7 ENTPD8 ENTREP2 ENY2 EPB41L4A EPC2 EPHA1 EPHA3 EPHA4 EPHA5
EPHA6 EPHB6 EPHX2 EPHX4 EPOP EPS15L1 EPS8 EPSTI1 ERC1 ERC2 ERCC4 ERCC5 ERCC6L EREG ERG28 ERGIC1 ERGIC3 ERH ERI2 ERI3 ERICH3 ERICH4 ERICH5 ERICH6 ERICH6B
ERLIN1 ERMAP ERMARD ERO1B ERP29 ERP44 ERV3-1 ERVMER34-1 ESAM ESM1 ESYT2 ETAA1 ETNK1 ETNPPL ETV5 ETV7 EVC2 EXD1 EXD2 EXO1 EXO5 EXOC1 EXOC4 EXOC5 EXOC6B
EXOG EXOSC7 EXOSC9 EXT2 EZH2 F11R F2R F5 FAAH2 FAAP24 FAHD2A FAIM FAIM2 FAM110C FAM111A FAM111B FAM114A1 FAM114A2 FAM120A2P FAM120C FAM124A FAM135A FAM13C FAM149A FAM149B1
FAM151B FAM156A FAM171B FAM174A FAM174B FAM184B FAM185A FAM187B FAM201A FAM204A FAM20A FAM20B FAM217B FAM218A FAM219A FAM221A FAM227B FAM228A FAM229B FAM234B FAM241A FAM24B FAM24B-CUZD1 FAM27C FAM3B
FAM3C FAM47E-STBD1 FAM66A FAM66B FAM66C FAM66E FAM78A FAM81A FAM86B1 FAM86B2 FAM86C1P FAM86EP FAM86FP FAM89A FAN1 FANCB FANCC FANCE FANCL FANK1 FARP1 FARS2 FASTKD1 FASTKD3 FAT4
FAXC FAXDC2 FBF1 FBLL1 FBLN2 FBLN5 FBN1 FBN2 FBXL2 FBXL4 FBXL7 FBXO10 FBXO11 FBXO16 FBXO25 FBXO27 FBXO28 FBXO30 FBXO31 FBXO38 FBXO39 FBXO41 FBXO42 FBXO48 FBXO8
FBXW11 FCHO2 FCSK FDFT1 FDX1 FECH FERMT2 FERRY3 FETUB FEZ1 FFAR1 FGF13 FGF14-IT1 FGF20 FGFR1OP2 FGGY FHAD1 FHIP1A FHIP1B FIG4 FIGN FIGNL1 FIP1L1 FITM2 FKBP14
FKBP15 FKBP4 FKBP7 FKBP9 FKTN FLJ30679 FLRT3 FLT1 FLT3 FLT3LG FLVCR1 FLVCR2 FMO5 FMR1 FNBP1 FNDC1 FNDC3A FNIP1 FNIP2 FOLH1 FOS FOSL2 FOXA1 FOXC2 FOXF1
FOXI2 FOXI3 FOXJ2 FOXL1 FOXO3 FOXO4 FOXP2 FOXRED1 FPGT FPGT-TNNI3K FRA10AC1 FRAS1 FRAT1 FRAT2 FREM3 FRG1 FRG1BP FRK FRMD3 FRMD4B FRMD5 FRMD6-AS1 FRMPD1 FRMPD4 FRRS1
FRRS1L FRS2 FRY FRZB FSAF1 FSIP1 FSIP2 FSTL1 FSTL4 FSTL5 FTCDNL1 FTH1 FTO FUBP3 FUCA2 FUNDC2 FUT2 FXYD6-FXYD2 FXYD7 FZD4 FZD5 FZD7 FZD8 G0S2 G2E3
GAB1 GAB3 GABARAPL2 GABPB1-IT1 GABRA2 GABRB2 GABRE GABRQ GAD1 GADL1 GALK2 GALM GALNT10 GALNT13 GALNT3 GALNT4 GALNT5 GALNT7 GALNTL6 GAN GANC GAPVD1 GAREM1 GARRE1 GARS1
GART GAS1 GAS2 GAS2L3 GAS7 GATAD1 GATB GATM GBE1 GBX1 GCA GCFC2 GCLM GCNT2 GCOM1 GDAP1 GDAP2 GDF5 GDF6 GEM GEMIN4 GEMIN5 GEMIN6 GEMIN8 GEN1
GFAP GFOD1 GFRA3 GGACT GGCT GGH GH1 GHITM GID4 GIN1 GINM1 GINS1 GIPC2 GJA3 GJB2 GJB4 GJB6 GJC3 GK GK5 GKAP1 GLB1 GLB1L2 GLDC GLDN
GLIPR1L1 GLIPR1L2 GLIPR2 GLRB GLRX2 GLRX5 GLS GLT8D1 GMDS GMNC GNA13 GNA14 GNAI1 GNAO1 GNAQ GNB3 GNB4 GNG11 GNG2 GNL3 GNL3L GNPDA2 GNPNAT1 GNPTAB GNRH2
GNRHR2 GNS GOLGA1 GOLGA5 GOLGA7B GOLGB1 GOLIM4 GOLM2 GORAB GOSR2 GOT2 GP1BA GPAM GPAT4 GPATCH1 GPATCH11 GPATCH2L GPATCH3 GPATCH4 GPATCH8 GPC3 GPC4 GPD1L GPHRB GPKOW
GPM6B GPR101 GPR146 GPR161 GPR19 GPR25 GPR27 GPR37 GPR39 GPR63 GPR75 GPR75-ASB3 GPRC5B GPRIN3 GPSM2 GPX7 GRAMD1C GRB10 GREB1L GREM2 GRHL3 GRIA4 GRK3 GRK5 GSC2
GSPT1 GSPT2 GSS GSTA4 GSTM1 GSTM4 GSTM5 GSTO2 GTF2B GTF2E1 GTF2F1 GTF2F2 GTF2H2C GTF2H2C_2 GTF2H5 GTF2IRD2 GTF3C6 GTPBP10 GTPBP2 GTPBP4 GUCY1A2 GUF1 GUSBP2 GUSBP5 GXYLT1
GXYLT2 GYS1 H2AC15 H2AC17 H2AC19 H2AC21 H2AC8 H2AZ1 H2BC11 H2BC17 H2BC5 H3-3A H3P6 H4C13 HACD2 HACD4 HACE1 HACL1 HAND1 HAPSTR1 HAUS6 HBP1 HBS1L HCFC2 HCG11
HCG25 HDAC1 HDAC11 HDAC6 HDAC9 HDGFL3 HDHD2 HDHD3 HDIP1 HDX HEATR1 HEATR6 HEBP1 HECTD1 HECTD2 HEG1 HELB HENMT1 HERC1 HERC2P2 HERC6 HERPUD1 HES1 HEXB HEYL
HFM1 HGF HGSNAT HHIP HIGD1A HIGD2B HIKESHI HILPDA HINT2 HINT3 HIP1 HIPK3 HLF HLTF HMBOX1 HMCN1 HMG20A HMGA1 HMGB2 HMGCLL1 HMGN1 HMGN5 HMGXB3 HMGXB4 HNRNPA0
HNRNPC HNRNPH2 HNRNPH3 HNRNPK HNRNPLL HNRNPM HNRNPR HOMER1 HOOK1 HOXB7 HOXC13 HPCAL4 HPF1 HPRT1 HPS4 HPSE HRH2 HS2ST1 HS3ST2 HS3ST3B1 HS6ST3 HSD17B11 HSD17B4 HSD17B7 HSD17B7P2
HSDL1 HSF2 HSF2BP HSP90AA1 HSP90AB1 HSPA13 HSPA14 HSPA2 HSPA4L HSPA7 HSPB2 HSPB2-C11orf52 HSPBAP1 HSPD1 HTATSF1 HTR1B HTR1E HTR2A HTR7 HTR7P1 HTRA1 HUNK HUS1 HUWE1 HYAL2
HYDIN HYKK IBTK ICA1L ICE1 ICE2 ICOSLG IDE IDH1 IDH3A IDH3B IDI1 IDNK IFI27L1 IFIH1 IFT122 IFT52 IFT57 IFT80 IFT88 IFTAP IGF1R IGF2BP1 IGF2BP2 IGF2R
IGFBP1 IGFBP3 IGFBP4 IGFBP7 IKZF3 IKZF4 IKZF5 IL10RA IL13RA1 IL15 IL17RA IL18 IL1RAP IL1RAPL2 IL20RA IL27RA IL6 IL6ST ILDR1 ILDR2 IMMP1L IMMP2L IMPA2 IMPACT ING3
ING4 INGX INO80 INO80B INO80B-WBP1 INO80C INO80D INPP4B INPP5A INPP5F INPP5J INSIG1 INSIG2 INSRR INSYN2A INTS10 INTS13 INTS2 INTS3 INTS4P1 INTS7 INTS9 INVS IPO11 IPO8
IQCB1 IQCC IQGAP1 IQGAP2 IQGAP3 IQUB IRAK1BP1 IRAK2 IRAK3 IRAK4 IREB2 IRF2BP2 IRF8 IRS4 IRX6 ISCA2 ISG20 ISM1 ISM2 ISOC1 IST1 ISY1 ISY1-RAB43 ITGA1 ITGA11
ITGA2 ITGA5 ITGAV ITGB3 ITGB3BP ITGB8 ITIH5 ITM2B ITPK1 ITPR1 ITPR2 ITSN1 IVNS1ABP JADE2 JAK1 JAK2 JAKMIP1 JHY JKAMP JMJD1C JMY JPH1 JPH2 JRKL KANSL1L
KARS1 KAT6A KATNAL1 KATNAL2 KAZN KBTBD11 KBTBD2 KBTBD3 KBTBD6 KBTBD8 KCNA4 KCNB2 KCND1 KCND2 KCNE3 KCNE5 KCNF1 KCNG3 KCNH1 KCNIP4 KCNJ10 KCNJ2 KCNJ3 KCNJ5 KCNJ6
KCNJ8 KCNK10 KCNK13 KCNK5 KCNK9 KCNMA1 KCNMB4 KCNN2 KCNQ5 KCNS1 KCNS3 KCNT2 KCP KCTD10 KCTD2 KCTD20 KCTD3 KCTD6 KCTD7 KCTD9 KDELR2 KDM1A KDM1B KDM2A KDM4A
KDM4D KDM5D KDR KDSR KHDRBS3 KIAA0232 KIAA0319 KIAA1143 KIAA1328 KIAA1549 KIAA1586 KIAA1755 KIAA1958 KIDINS220 KIF14 KIF15 KIF18A KIF20B KIF21A KIF21B KIF23 KIF26B KIF2A KIF4A KIF5B
KIF6 KIFAP3 KIN KITLG KL KLF10 KLF14 KLHDC10 KLHDC2 KLHL2 KLHL23 KLHL26 KLHL27 KLHL32 KLHL33 KLHL34 KLHL7 KLHL9 KLK13 KLK5 KLRG2 KMT2A KNOP1 KPNA1 KPNA2
KPNA5 KRABD1 KRAS KRIT1 KRR1 KRT24 KRT7 KRT72 KRTAP1-1 KRTAP10-3 KRTAP4-9 KTN1 KTN1-AS1 KY KYAT3 L3HYPDH L3MBTL4 LACTB2 LAMA2 LAMC1 LANCL1 LAP3 LARP1 LARS1 LAS1L
LATS1 LCA5 LCE1A LCE1C LCLAT1 LCN2 LCORL LDAH LDOC1 LEP LEPR LEPROT LEPROTL1 LGALSL LGI2 LGR6 LHFPL1 LHFPL2 LHFPL3 LHFPL6 LHPP LHX4 LHX9 LIG3 LIG4
LIMA1 LIMCH1 LIN52 LIN7C LINC00115 LINC00466 LINC00467 LINC00523 LINC00526 LINC00574 LINC00612 LINC00685 LINC01465 LINC01550 LINC02249 LINC02693 LINC02872 LINC03042 LIPA LNPK LTAP1 MAIP1 MATCAP2 MIGA1 MINDY3
MINDY4 MISO1 MTNAP1 MYORG NALF1 NALF2 NKAPD1 NOPCHAP1 ODAD1 ODAD2 OTULINL PABIR1 PGCKA1 PHF24 PIMREG PJVK PLAAT1 PLEKHG7 POGLUT3 POPDC1 POPDC1-AS1 POU2AF3 PPP3CA-DT PRDM10-DT PRXL2A
PUDP PUM3 QNG1 QTMAN RADX RELCH RESF1 RETREG1 RIDA RIMOC1 RLIG1 RMP64 RNF32-DT RTL8A RTRAF RUBCNL RUSF1 S1PR3 SACK1B SAMTOR SGF29 SIRAL1 SIRAL2 SLC71A1 SLC71A2
SLC71A3P SLIRP-OT1 SPACA9 SPMIP4 SPMIP5 SVBP TAFA5 TASOR2 TEDC2 TENT5A TENT5C TENT5D TMEM266 TMEM268 TMEM94 TOGARAM1 TRMO TSLIG2 TSLIG3A UTP25 UTP4 VCF1 VCF2 VIRMA VPS26C
VPS50 WASHC5 WHRN XTBD1 YJU2 ZBED11 ZNF22-AS1 ZNF875 ZNG1B ZNG1C ZNG1E
